# SCNN1G

Organism: Homo sapiens
Source: miEAA, miRTarBase mature

microRNAs (12):
- hsa-miR-433-3p
- hsa-miR-4778-3p
- hsa-miR-5702
- hsa-miR-6885-3p
- hsa-miR-4286
- hsa-miR-4659b-3p
- hsa-miR-7106-3p
- hsa-miR-7154-5p
- hsa-miR-937-5p
- hsa-miR-6887-3p
- hsa-miR-4659a-3p
- hsa-miR-186-3p
